Organism: Macaca mulatta
Source: Gene Ontology annotations
Aspect: biological process
Evidence codes: IEA electronic annotation

Genes annotated directly: involved in, IEA (4):
MRE11, DCLRE1B, RAD50, NBN

GO term: telomeric 3' overhang formation
The formation of the single stranded telomeric 3' overhang, a conserved feature that ranges in length from 12 nt in budding yeast to approximately 500 nt in humans.
Identifier: GO:0031860
Synonyms: telomere 3'-end processing
Parent terms: is a DNA strand elongation; part of telomere capping
